microRNA set: regulation of sodium ion transmembrane transporter activity (GO:2000649)
Species: Rattus norvegicus
Database: miEAA, GO Annotations indirect mature

microRNAs (2):
- rno-miR-151-5p
- rno-miR-7a-5p
